GO term: ribonucleoside-diphosphate reductase activity, thioredoxin disulfide as acceptor
Species: Xenopus laevis
Database: Gene Ontology annotations
Description: Catalysis of the reaction: 2'-deoxyribonucleoside diphosphate + thioredoxin disulfide + H2O = ribonucleoside diphosphate + thioredoxin. Thioredoxin disulfide is the oxidized form of thioredoxin.
Identifier: GO:0004748
Parent terms: is a ribonucleoside-diphosphate reductase activity
Aspect: molecular function
Evidence codes: IEA electronic annotation

Genes annotated directly: enables, IEA (4):
- rrm1.L (ribonucleotide reductase M1 L homeolog)
- rrm2.2.L (ribonucleotide reductase M2, gene 2 L homeolog)
- rrm2.L (ribonucleotide reductase M2, gene 1 L homeolog)
- rrm2b.S (ribonucleotide reductase M2 B (TP53 inducible) S homeolog)
